hippocampus development
Bos taurus, Gene Ontology annotations

The progression of the hippocampus over time from its initial formation until its mature state.

Identifier: GO:0021766
Synonyms: hippocampal formation development
Parent terms: is a animal gross anatomical part developmental process; part of pallium development; part of limbic system development
Child terms with annotated genes: dentate gyrus development (6)
Aspect: biological process
Evidence codes: IEA electronic annotation; ISS sequence or structural similarity

Genes annotated directly (1):
- SCT (secretin): involved in, IEA; ISS

Genes annotated directly: involved in, IEA (7):
- GSK3B (glycogen synthase kinase 3 beta)
- KIF14 (kinesin family member 14)
- RELN (reelin)
- SEMA6B (semaphorin 6B)
- TSKU (tsukushi, small leucine rich proteoglycan)
- TUBA1A (tubulin, alpha 1a)
- UQCRQ (ubiquinol-cytochrome c reductase complex III subunit VII)

Further genes annotated to more specific terms (5):
TMEM108, FXR1, BLOC1S6, PROX1, NEUROD1
